Organism: Caenorhabditis elegans
Source: WormEnrichr library GO Biological Process GeneRIF Predicted zscore
Set type: genes predicted for the term from their co-expression with genes already linked to it

Genes (200):
adr-1, afd-1, alg-1, alg-2, apa-2, arrd-4, atf-6, atg-2, attf-5, baz-2, bet-2, C06B8.7, C08G9.2, C09F9.4, C35E7.5, C52B9.8, cam-1, cbp-1, cdc-14, cdc-25.2, cdh-1, cdh-3, cdh-4, cdh-5, cdh-9,
cec-8, ced-11, ceh-36, ceh-58, cfz-2, chd-3, chd-7, cht-1, citk-1, clec-78, cls-3, cnt-2, coh-1, col-99, crb-1, daf-1, daf-19, daf-3, ddr-2, dex-1, dgn-1, din-1, dip-2, dlg-1, dpy-21,
dpy-22, dpy-23, dpy-27, eat-20, ebax-1, efn-4, egl-27, egl-30, elks-1, elt-1, epg-7, epn-1, eya-1, F08G2.7, F31A3.5, F33G12.6, F46H5.4, F47G4.4, F52G3.1, F53B3.5, fmil-1, frm-5.1, gap-2, gei-4, gei-8,
gex-2, git-1, gogo-1, gpb-1, grdn-1, grk-1, H28G03.2, hbl-1, hlb-1, hmp-1, hmr-1, hosl-1, hpk-1, hrpr-1, hst-3.2, igcm-1, igcm-3, inso-1, inx-3, jac-1, jmjd-3.1, K07D4.6, K09F5.6, K10C3.4, lam-2,
ldb-1, let-19, let-413, let-526, lgl-1, lin-17, lin-59, lin-66, lit-1, lrch-1, lrk-1, lron-11, lrp-2, mab-20, madd-2, magi-1, mbk-1, mbk-2, mec-8, mep-1, mig-10, mig-15, mig-38, miz-1, mml-1,
mtm-3, myrf-2, nlr-1, nono-1, nsy-1, nurf-1, pat-3, pbrm-1, pha-4, pis-1, pkn-1, plx-2, pqn-15, pqn-39, pqn-41, pqn-65, pqn-87, ptp-3, ptrn-1, pxd-1, pygo-1, R04E5.8, rga-9, rho-1, rig-1,
sam-10, sax-3, scd-1, sdc-3, sdn-1, sea-2, sec-16A.2, set-16, set-19, shn-1, sma-9, sor-1, spat-3, spc-1, src-1, stau-1, sup-26, sup-37, sur-2, swsn-1, swsn-4, swsn-7, syd-2, syg-1, syg-2,
T09B4.5, T26C12.3, tam-1, ten-1, tlk-1, toe-4, tol-1, unc-34, unc-40, unc-44, unc-6, unc-70, unc-73, unc-84, vab-1, vav-1, W03G11.4, wnk-1, Y39G10AR.11, Y64G10A.7, Y75B8A.6, zag-1, zfp-1, zoo-1, ztf-6

Gene set: regulation of cell morphogenesis involved in differentiation (GO:0010769)
